negative regulation of negative chemotaxis (GO:0050925)
Homo sapiens, miEAA, GO Annotations indirect mature

microRNAs (50):
hsa-miR-1185-2-3p, hsa-miR-122b-5p, hsa-miR-1245a, hsa-miR-1287-5p, hsa-miR-142-5p, hsa-miR-145-5p, hsa-miR-146a-5p, hsa-miR-217-5p, hsa-miR-218-2-3p, hsa-miR-218-5p, hsa-miR-219a-5p, hsa-miR-25-3p, hsa-miR-299-5p, hsa-miR-29a-3p, hsa-miR-3135b, hsa-miR-3140-3p, hsa-miR-330-3p, hsa-miR-342-5p, hsa-miR-3606-5p, hsa-miR-377-3p, hsa-miR-423-3p, hsa-miR-4327, hsa-miR-4445-5p, hsa-miR-4731-3p, hsa-miR-4782-3p,
hsa-miR-4801, hsa-miR-508-3p, hsa-miR-514a-3p, hsa-miR-514b-3p, hsa-miR-520d-5p, hsa-miR-524-5p, hsa-miR-548aa, hsa-miR-548ap-3p, hsa-miR-548as-3p, hsa-miR-548at-3p, hsa-miR-548at-5p, hsa-miR-548ay-3p, hsa-miR-548t-3p, hsa-miR-5590-3p, hsa-miR-561-3p, hsa-miR-636, hsa-miR-6766-3p, hsa-miR-6835-3p, hsa-miR-6844, hsa-miR-6885-3p, hsa-miR-8062, hsa-miR-8079, hsa-miR-8084, hsa-miR-876-3p, hsa-miR-921
